Organism: Homo sapiens
Source: GeneSigDB
Tissue: Lymphoma
Study organism: Human
Platform: Custom cDNA Array
Source paper: PMID 16291580, Table2a1

Genes (15):
CXCR3, IL2RA, IL11RA, IL1A, CCL17, CCR7, CXCR5, IL6, IL13RA1, IL13RA2, IL1R1, CSF1, CCL22, IL10RA, CCL26

Table 2a Comparison of deregulated genes in HRS cells with GC cells: Upregulated in HRS cells *Average ratio.   
HRS  Hodgkin and Reed-Sternberg; GC  germinal center cells. See text for   
abbreviations of genes names.   

Signature: Lymphoma_Karube06_17genes
